Organism: Arabidopsis thaliana
Source: Gene Ontology annotations
Aspect: biological process
Evidence codes: IEA electronic annotation

Genes annotated directly: involved in, IEA (8):
AT4G29570 AT4G29580 AT4G29600 AT4G29610 AT4G29620 AT4G29640 AT4G29650 CDA1

Further genes annotated to more specific terms (2):
- AT4G29630 (Cytidine/deoxycytidylate deaminase family protein)
- URH1 (uridine-ribohydrolase 1)

GO term: pyrimidine nucleoside catabolic process
The chemical reactions and pathways resulting in the breakdown of one of a family of organic molecules consisting of a pyrimidine base covalently bonded to a sugar ribose (a ribonucleoside) or deoxyribose (a deoxyribonucleoside).
Identifier: GO:0046135
Synonyms: pyrimidine nucleoside breakdown; pyrimidine nucleoside catabolism; pyrimidine nucleoside degradation
Parent terms: is a pyrimidine nucleoside metabolic process; is a nucleoside catabolic process; is a pyrimidine-containing compound catabolic process
Child terms with annotated genes: pyrimidine deoxyribonucleoside catabolic process (9); pyrimidine ribonucleoside catabolic process (2)
